Organism: Homo sapiens
Source: Enrichr library Rare Diseases GeneRIF Gene Lists
Set type: genes associated with a disease
Resource: https://www.ncbi.nlm.nih.gov/gene/about-generif

Genes (47):
LDLRAP1, AGT, LPA, STAP1, ACE, APOA5, TNNT1, ABCA1, RBP4, NPC1L1, LIPC, PCSK9, SKIC3, MIR33B, ABCB1, LDLR, CXCL8, APOB, TLR4, APOE, PPARD, CCL5, ESR1, SLC10A2, TIMP1,
APOA4, AGTR1, TXN, CRP, MIR200C, ANGPTL3, SLCO1B1, MTTP, F7, IL4R, LIPA, CETP, MIR33A, SCARB1, FABP2, LIPG, BMP4, POR, MMP9, GPIHBP1, LPL, APOC2

Set: Hyperlipoproteinemia type 4
